TG(14:0/20:3n6/22:6(4Z,7Z,10Z,13Z,16Z,19Z))
Homo sapiens, Harmonizome dataset HMDB Metabolites of Enzymes

Link: http://www.hmdb.ca/metabolites/HMDB42629
Set type: metabolite
Association: protein-metabolite associations by manual literature curation
Measurement: association by literature curation

Genes (34):
- MTTP (microsomal triglyceride transfer protein)
- PNLIPRP1 (pancreatic lipase related protein 1)
- APOA4 (apolipoprotein A4)
- P4HB (prolyl 4-hydroxylase subunit beta)
- LIPE (lipase E, hormone sensitive type)
- MOGAT3 (monoacylglycerol O-acyltransferase 3)
- APOB (apolipoprotein B)
- MOGAT2 (monoacylglycerol O-acyltransferase 2)
- APOE (apolipoprotein E)
- CPT1B (carnitine palmitoyltransferase 1B)
- PNLIP (pancreatic lipase)
- LPL (lipoprotein lipase)
- LIPG (lipase G, endothelial type)
- DGAT2 (diacylglycerol O-acyltransferase 2)
- MGLL (monoglyceride lipase)
- MOGAT1 (monoacylglycerol O-acyltransferase 1)
- PNLIPRP2 (pancreatic lipase related protein 2 (gene/pseudogene))
- APOC3 (apolipoprotein C3)
- APOA1 (apolipoprotein A1)
- CEL (carboxyl ester lipase)
- LIPF (lipase F, gastric type)
- DGAT1 (diacylglycerol O-acyltransferase 1)
- SLC27A1 (solute carrier family 27 member 1)
- CPT2 (carnitine palmitoyltransferase 2)
- PNPLA4 (patatin like domain 4, phospholipase and triacylglycerol lipase)
- LIPA (lipase A, lysosomal acid type)
- LIPC (lipase C, hepatic type)
- CD36 (CD36 molecule (CD36 blood group))
- PNPLA3 (patatin like domain 3, 1-acylglycerol-3-phosphate O-acyltransferase)
- PLB1 (phospholipase B1)
- CETP (cholesteryl ester transfer protein)
- CES1 (carboxylesterase 1)
- APOA5 (apolipoprotein A5)
- CPT1A (carnitine palmitoyltransferase 1A)
